ZBTB26 (Homo sapiens): relations recorded in curated interaction databases

ZBTB26 interacts with AXIN1 (IntAct/BioGRID) [PMID 26871637]; CARD10 (IntAct/BioGRID) [PMID 32296183]; CDC37 (IntAct/BioGRID) [PMID 32296183]; CDC7 (IntAct/BioGRID) [PMID 32296183]; CYP2W1 (IntAct/BioGRID) [PMID 21988832]; DAXX (IntAct/BioGRID) [PMID 32296183]; DVL3 (IntAct/BioGRID) [PMID 32296183]; EHHADH (IntAct/BioGRID) [PMID 32296183]; EIF6 (IntAct/BioGRID) [PMID 21988832]; GAS8 (IntAct/BioGRID) [PMID 32296183]; GIPC2 (IntAct/BioGRID) [PMID 25416956]; HMBOX1 (IntAct/BioGRID) [PMID 32296183]; L3MBTL2 (IntAct/BioGRID) [PMID 32296183]; LNX1 (IntAct/BioGRID) [PMID 32296183]; MORF4L1 (IntAct/BioGRID) [PMID 32296183]; MORF4L2 (IntAct/BioGRID) [PMID 32296183]; PBK (IntAct/BioGRID) [PMID 25416956, 31515488]; PPL (IntAct/BioGRID) [PMID 32296183]; RAD23A (IntAct/BioGRID) [PMID 32296183]; RAD54L2 (IntAct/BioGRID) [PMID 32296183]; RNF123 (BioGRID) [PMID 29676528]; RNF4 (IntAct/BioGRID) [PMID 32296183]; SOX5 (IntAct/BioGRID) [PMID 32296183]; SUMO1 (IntAct/BioGRID) [PMID 25416956, 32296183]; SUMO1P1 (IntAct/BioGRID) [PMID 25416956].
ZBTB26 interacts with TRAF4 (IntAct/BioGRID) [PMID 32296183]; TRIM41 (IntAct/BioGRID) [PMID 32296183]; TSGA10 (IntAct/BioGRID) [PMID 32296183]; TUBA8 (BioGRID) [PMID 32296183]; UBE2I (IntAct/BioGRID) [PMID 25416956]; ZBTB12 (IntAct/BioGRID) [PMID 32296183]; ZBTB34 (IntAct/BioGRID) [PMID 32296183]; ZBTB48 (IntAct/BioGRID) [PMID 32296183]; ZBTB6 (IntAct/BioGRID) [PMID 25416956, 32296183]; ZBTB9 (IntAct/BioGRID) [PMID 32296183]; ZMYM2 (BioGRID) [PMID 32891193]; ZMYM5 (IntAct/BioGRID) [PMID 32296183]; ZNF408 (IntAct/BioGRID) [PMID 32296183].